Organism: Drosophila melanogaster
Source: Alliance of Genome Resources curated wild-type expression

Genes expressed here (345):
- Ac78C: (embryonic stage 8, RNA in situ); (embryonic stage 7, RNA in situ)
- achi: (embryonic stage 8, RNA in situ); (embryonic stage 7, RNA in situ)
- ADD1: (embryonic stage 8, RNA in situ); (embryonic stage 7, RNA in situ)
- Alh: (embryonic stage 7, RNA in situ); (embryonic stage 8, RNA in situ)
- Ama: (embryonic stage 8, RNA in situ); (embryonic stage 7, RNA in situ)
- Ance: (embryonic stage 8, RNA in situ); (embryonic stage 7, RNA in situ)
- aos: (embryonic stage 7, RNA in situ); (embryonic stage 8, RNA in situ)
- Aos1: (embryonic stage 8, RNA in situ); (embryonic stage 7, RNA in situ)
- apt: (embryonic stage 7, RNA in situ); (embryonic stage 8, RNA in situ)
- Asciz: (embryonic stage 8, RNA in situ); (embryonic stage 7, RNA in situ)
- ASPP: (embryonic stage 7, RNA in situ); (embryonic stage 8, RNA in situ)
- Atg18a: (embryonic stage 7, RNA in situ); (embryonic stage 8, RNA in situ)
- Atg9: (embryonic stage 7, RNA in situ); (embryonic stage 8, RNA in situ)
- Atu: (embryonic stage 8, RNA in situ); (embryonic stage 7, RNA in situ)
- aurB: (embryonic stage 7, RNA in situ); (embryonic stage 8, RNA in situ)
- Awh: (embryonic stage 8, RNA in situ); (embryonic stage 7, RNA in situ)
- B-H2: (embryonic stage 8, RNA in situ); (embryonic stage 7, RNA in situ)
- Bap60: (embryonic stage 7, RNA in situ); (embryonic stage 8, RNA in situ)
- bard: (embryonic stage 8, RNA in situ); (embryonic stage 7, RNA in situ)
- bbg: (embryonic stage 8, RNA in situ); (embryonic stage 7, RNA in situ)
- BCL7-like: (embryonic stage 7, RNA in situ); (embryonic stage 8, RNA in situ)
- Bili: (embryonic stage 7, RNA in situ); (embryonic stage 8, RNA in situ)
- Bin1: (embryonic stage 7, RNA in situ); (embryonic stage 8, RNA in situ)
- Blimp-1: (embryonic stage 8, RNA in situ); (embryonic stage 7, RNA in situ)
- bnb: (embryonic stage 8, RNA in situ); (embryonic stage 7, RNA in situ)
- BNIP3: (embryonic stage 8, RNA in situ); (embryonic stage 7, RNA in situ)
- boi: (embryonic stage 7, RNA in situ); (embryonic stage 8, RNA in situ)
- bou: (embryonic stage 8, RNA in situ); (embryonic stage 7, RNA in situ)
- bowl: (embryonic stage 7, RNA in situ); (embryonic stage 8, RNA in situ)
- brat: (embryonic stage 8, RNA in situ); (embryonic stage 7, RNA in situ)
- Brd7-9: (embryonic stage 8, RNA in situ); (embryonic stage 7, RNA in situ)
- brk: (embryonic stage 7, RNA in situ); (embryonic stage 8, RNA in situ)
- btd: (embryonic stage 7, RNA in situ); (embryonic stage 8, RNA in situ)
- Btk: (embryonic stage 8, RNA in situ); (embryonic stage 7, RNA in situ)
- bun: (embryonic stage 8, RNA in situ); (embryonic stage 7, RNA in situ)
- CalpA: (embryonic stage 7, RNA in situ); (embryonic stage 8, RNA in situ)
- Calx: (embryonic stage 8, RNA in situ); (embryonic stage 7, RNA in situ)
- cas: (embryonic stage 8, RNA in situ); (embryonic stage 7, RNA in situ)
- cathD: (embryonic stage 7, RNA in situ); (embryonic stage 8, RNA in situ)
- CBP: (embryonic stage 8, RNA in situ); (embryonic stage 7, RNA in situ)
- Cdk7: (embryonic stage 7, RNA in situ); (embryonic stage 8, RNA in situ)
- CenG1A: (embryonic stage 8, RNA in situ); (embryonic stage 7, RNA in situ)
- CG10479: (embryonic stage 8, RNA in situ); (embryonic stage 7, RNA in situ)
- CG10939: (embryonic stage 7, RNA in situ); (embryonic stage 8, RNA in situ)
- CG10979: (embryonic stage 8, RNA in situ); (embryonic stage 7, RNA in situ)
- CG11164: (embryonic stage 7, RNA in situ); (embryonic stage 8, RNA in situ)
- CG11409: (embryonic stage 8, RNA in situ); (embryonic stage 7, RNA in situ)
- CG11444: (embryonic stage 7, RNA in situ); (embryonic stage 8, RNA in situ)
- CG11696: (embryonic stage 8, RNA in situ); (embryonic stage 7, RNA in situ)
- CG11791: (embryonic stage 7, RNA in situ); (embryonic stage 8, RNA in situ)
- CG12420: (embryonic stage 8, RNA in situ); (embryonic stage 7, RNA in situ)
- CG12708: (embryonic stage 8, RNA in situ); (embryonic stage 7, RNA in situ)
- CG13894: (embryonic stage 8, RNA in situ); (embryonic stage 7, RNA in situ)
- CG13912: (embryonic stage 7, RNA in situ); (embryonic stage 8, RNA in situ)
- CG14937: (embryonic stage 8, RNA in situ); (embryonic stage 7, RNA in situ)
- CG15696: (embryonic stage 7, RNA in situ); (embryonic stage 8, RNA in situ)
- CG15812: (embryonic stage 8, RNA in situ); (embryonic stage 7, RNA in situ)
- CG1622: (embryonic stage 8, RNA in situ); (embryonic stage 7, RNA in situ)
- CG1663: (embryonic stage 8, RNA in situ); (embryonic stage 7, RNA in situ)
- CG17724: (embryonic stage 7, RNA in situ); (embryonic stage 8, RNA in situ)
- CG17786: (embryonic stage 7, RNA in situ); (embryonic stage 8, RNA in situ)
- CG2162: (embryonic stage 8, RNA in situ); (embryonic stage 7, RNA in situ)
- CG2915: (embryonic stage 8, RNA in situ); (embryonic stage 7, RNA in situ)
- CG3036: (embryonic stage 8, RNA in situ); (embryonic stage 7, RNA in situ)
- CG3097: (embryonic stage 7, RNA in situ); (embryonic stage 8, RNA in situ)
- CG31365: (embryonic stage 7, RNA in situ); (embryonic stage 8, RNA in situ)
- CG3184: (embryonic stage 8, RNA in situ); (embryonic stage 7, RNA in situ)
- CG32982: (embryonic stage 7, RNA in situ); (embryonic stage 8, RNA in situ)
- CG3430 (uncharacterized protein): (embryonic stage 7, RNA in situ); (embryonic stage 8, RNA in situ)
- CG3764: (embryonic stage 7, RNA in situ); (embryonic stage 8, RNA in situ)
- CG3847: (embryonic stage 8, RNA in situ); (embryonic stage 7, RNA in situ)
- CG42342: (embryonic stage 7, RNA in situ); (embryonic stage 8, RNA in situ); 3 more
- CG42724: (embryonic stage 8, RNA in situ); (embryonic stage 7, RNA in situ)
- CG43394: (embryonic stage 8, RNA in situ); (embryonic stage 7, RNA in situ)
- CG5033: (embryonic stage 8, RNA in situ); (embryonic stage 7, RNA in situ)
- CG5346: (embryonic stage 7, RNA in situ); (embryonic stage 8, RNA in situ)
- CG6693: (embryonic stage 7, RNA in situ); (embryonic stage 8, RNA in situ)
- CG7182: (embryonic stage 7, RNA in situ); (embryonic stage 8, RNA in situ)
- CG7800: (embryonic stage 7, RNA in situ); (embryonic stage 8, RNA in situ)
- CG8001: (embryonic stage 8, RNA in situ); (embryonic stage 7, RNA in situ)
- CG8289: (embryonic stage 8, RNA in situ); (embryonic stage 7, RNA in situ)
- CG8312: (embryonic stage 8, RNA in situ); (embryonic stage 7, RNA in situ)
- CG8654: (embryonic stage 7, RNA in situ); (embryonic stage 8, RNA in situ)
- CG9514 (uncharacterized protein): (embryonic stage 8, RNA in situ); (embryonic stage 7, RNA in situ)
- CG9799: (embryonic stage 7, RNA in situ); (embryonic stage 8, RNA in situ)
- chif: (embryonic stage 8, RNA in situ); (embryonic stage 7, RNA in situ)
- chn: (embryonic stage 8, RNA in situ); (embryonic stage 7, RNA in situ)
- Chrac-14: (embryonic stage 8, RNA in situ); (embryonic stage 7, RNA in situ)
- ci: (embryonic stage 8, RNA in situ); (embryonic stage 7, RNA in situ)
- cnc: (embryonic stage 8, RNA in situ); (embryonic stage 7, RNA in situ)
- comm: (embryonic stage 7, RNA in situ); (embryonic stage 8, RNA in situ)
- comm2: (embryonic stage 7, RNA in situ); (embryonic stage 8, RNA in situ)
- Coop: (embryonic stage 8, RNA in situ); (embryonic stage 7, RNA in situ)
- corn: (embryonic stage 7, RNA in situ); (embryonic stage 8, RNA in situ)
- corto: (embryonic stage 7, RNA in situ); (embryonic stage 8, RNA in situ)
- Cpsf73: (embryonic stage 8, RNA in situ); (embryonic stage 7, RNA in situ)
- crol: (embryonic stage 7, RNA in situ); (embryonic stage 8, RNA in situ)
- ctp: (embryonic stage 7, RNA in situ); (embryonic stage 8, RNA in situ)
- Ctr9: (embryonic stage 7, RNA in situ); (embryonic stage 8, RNA in situ)
- CycA: (embryonic stage 7, RNA in situ); (embryonic stage 8, RNA in situ)
- CycB3: (embryonic stage 8, RNA in situ); (embryonic stage 7, RNA in situ)
- CycE (Cyclin E): (embryonic stage 7, RNA in situ); (embryonic stage 8, RNA in situ)
- D: (embryonic stage 8, RNA in situ); (embryonic stage 7, RNA in situ)
- dan (distal antenna): (embryonic stage 8, RNA in situ); (embryonic stage 7, RNA in situ)
- danr: (embryonic stage 7, RNA in situ); (embryonic stage 8, RNA in situ)
- dbo: (embryonic stage 7, RNA in situ); (embryonic stage 8, RNA in situ)
- Delta: (embryonic stage 7, RNA in situ); (embryonic stage 8, RNA in situ)
- Diap1: (embryonic stage 7, RNA in situ); (embryonic stage 8, RNA in situ)
- Dll: (embryonic stage 7, RNA in situ); (embryonic stage 8, RNA in situ)
- dlp: (embryonic stage 7, RNA in situ); (embryonic stage 8, RNA in situ)
- Doc1: (embryonic stage 8, RNA in situ); (embryonic stage 7, RNA in situ)
- Doc2: (embryonic stage 8, RNA in situ); (embryonic stage 7, RNA in situ)
- Doc3: (embryonic stage 7, RNA in situ); (embryonic stage 8, RNA in situ)
- Dr: (embryonic stage 8, RNA in situ); (embryonic stage 7, RNA in situ)
- drl: (embryonic stage 7, RNA in situ); (embryonic stage 8, RNA in situ)
- drm: (embryonic stage 7, RNA in situ); (embryonic stage 8, RNA in situ)
- drongo: (embryonic stage 8, RNA in situ); (embryonic stage 7, RNA in situ)
- dve: (embryonic stage 7, RNA in situ); (embryonic stage 8, RNA in situ)
- E(spl)m5-HLH: (embryonic stage 7, RNA in situ); (embryonic stage 8, RNA in situ)
- E(spl)m7-HLH: (embryonic stage 7, RNA in situ); (embryonic stage 8, RNA in situ)
- E(spl)m8-HLH: (embryonic stage 7, RNA in situ); (embryonic stage 8, RNA in situ)
- E(spl)mbeta-HLH: (embryonic stage 7, RNA in situ); (embryonic stage 8, RNA in situ)
- E(spl)mdelta-HLH: (embryonic stage 8, RNA in situ); (embryonic stage 7, RNA in situ)
- E(spl)mgamma-HLH: (embryonic stage 7, RNA in situ); (embryonic stage 8, RNA in situ)
- E2f1: (embryonic stage 8, RNA in situ); (embryonic stage 7, RNA in situ)
- E5: (embryonic stage 7, RNA in situ); (embryonic stage 8, RNA in situ)
- Ect3: (embryonic stage 7, RNA in situ); (embryonic stage 8, RNA in situ)
- edl: (embryonic stage 8, RNA in situ); (embryonic stage 7, RNA in situ)
- Elba2: (embryonic stage 7, RNA in situ); (embryonic stage 8, RNA in situ)
- EloA: (embryonic stage 8, RNA in situ); (embryonic stage 7, RNA in situ)
- emc: (embryonic stage 7, RNA in situ); (embryonic stage 8, RNA in situ)
- ems: (embryonic stage 8, RNA in situ); (embryonic stage 7, RNA in situ)
- en: (embryonic stage 7, RNA in situ); (embryonic stage 8, RNA in situ)
- erm (earmuff): (embryonic stage 8, RNA in situ); (embryonic stage 7, RNA in situ)
- ERp60 (Endoplasmic reticulum p60): (embryonic stage 8, RNA in situ); (embryonic stage 7, RNA in situ)
- esg: (embryonic stage 8, RNA in situ); (embryonic stage 7, RNA in situ)
- Esp: (embryonic stage 8, RNA in situ); (embryonic stage 7, RNA in situ)
- exd: (embryonic stage 8, RNA in situ); (embryonic stage 7, RNA in situ)
- eya: (embryonic stage 7, RNA in situ); (embryonic stage 8, RNA in situ)
- fd102C: (embryonic stage 7, RNA in situ); (embryonic stage 8, RNA in situ)
- fj: (embryonic stage 7, RNA in situ); (embryonic stage 8, RNA in situ)
- fra: (embryonic stage 8, RNA in situ); (embryonic stage 7, RNA in situ)
- fzy: (embryonic stage 7, RNA in situ); (embryonic stage 8, RNA in situ)
- Gbs-70E: (embryonic stage 7, RNA in situ); (embryonic stage 8, RNA in situ)
- Gcn5: (embryonic stage 8, RNA in situ); (embryonic stage 7, RNA in situ)
- Gen: (embryonic stage 8, RNA in situ); (embryonic stage 7, RNA in situ)
- Glos: (embryonic stage 8, RNA in situ); (embryonic stage 7, RNA in situ)
- grh: (embryonic stage 7, RNA in situ); (embryonic stage 8, RNA in situ)
- grn: (embryonic stage 7, RNA in situ); (embryonic stage 8, RNA in situ)
- gsb: (embryonic stage 7, RNA in situ); (embryonic stage 8, RNA in situ)
- Gsc: (embryonic stage 8, RNA in situ); (embryonic stage 7, RNA in situ)
- gt: (embryonic stage 8, RNA in situ); (embryonic stage 7, RNA in situ)
- gukh: (embryonic stage 8, RNA in situ); (embryonic stage 7, RNA in situ)
- Hacl: (embryonic stage 7, RNA in situ); (embryonic stage 8, RNA in situ)
- halo: (embryonic stage 8, RNA in situ); (embryonic stage 7, RNA in situ)
- hb: (embryonic stage 8, RNA in situ); (embryonic stage 7, RNA in situ)
- hbn: (embryonic stage 8, RNA in situ); (embryonic stage 7, RNA in situ)
- HGTX: (embryonic stage 7, RNA in situ); (embryonic stage 8, RNA in situ)
- hkb: (embryonic stage 7, RNA in situ); (embryonic stage 8, RNA in situ)
- Hmx: (embryonic stage 8, RNA in situ); (embryonic stage 7, RNA in situ)
- hry: (embryonic stage 8, RNA in situ); (embryonic stage 7, RNA in situ)
- Hsp83 (Heat shock protein 83): (embryonic stage 7, RNA in situ); (embryonic stage 8, RNA in situ)
- hth: (embryonic stage 8, RNA in situ); (embryonic stage 7, RNA in situ)
- Idgf4: (embryonic stage 8, RNA in situ); (embryonic stage 7, RNA in situ)
- ImpE2 (Ecdysone-inducible gene E2): (embryonic stage 7, RNA in situ); (embryonic stage 8, RNA in situ)
- in: (embryonic stage 7, RNA in situ); (embryonic stage 8, RNA in situ)
- ind: (embryonic stage 7, RNA in situ); (embryonic stage 8, RNA in situ)
- insc: (embryonic stage 8, RNA in situ); (embryonic stage 7, RNA in situ)
- insv: (embryonic stage 8, RNA in situ); (embryonic stage 7, RNA in situ)
- jbug: (embryonic stage 7, RNA in situ); (embryonic stage 8, RNA in situ)
- jigr1: (embryonic stage 8, RNA in situ); (embryonic stage 7, RNA in situ)
- jing: (embryonic stage 7, RNA in situ); (embryonic stage 8, RNA in situ)
- kek5: (embryonic stage 7, RNA in situ); (embryonic stage 8, RNA in situ)
- knrl: (embryonic stage 8, RNA in situ); (embryonic stage 7, RNA in situ)
- Kr: (embryonic stage 8, RNA in situ); (embryonic stage 7, RNA in situ)
- kuk: (embryonic stage 7, RNA in situ); (embryonic stage 8, RNA in situ)
- L: (embryonic stage 7, RNA in situ); (embryonic stage 8, RNA in situ)
- l(1)sc: (embryonic stage 7, RNA in situ); (embryonic stage 8, RNA in situ)
- l(2)k09913: (embryonic stage 8, RNA in situ); (embryonic stage 7, RNA in situ)
- l(3)04053: (embryonic stage 7, RNA in situ); (embryonic stage 8, RNA in situ)
- La: (embryonic stage 8, RNA in situ); (embryonic stage 7, RNA in situ)
- Lac: (embryonic stage 8, RNA in situ); (embryonic stage 7, RNA in situ)
- Lim1: (embryonic stage 9, immunohistochemistry) PMID:10534618
- Lmx1a: (embryonic stage 8, RNA in situ); (embryonic stage 7, RNA in situ)
- lncRNA:roX1: (embryonic stage 8, RNA in situ); (embryonic stage 7, RNA in situ)
- lok: (embryonic stage 7, RNA in situ); (embryonic stage 8, RNA in situ)
- lov: (embryonic stage 8, RNA in situ); (embryonic stage 7, RNA in situ)
- Lrt (Leucine-rich tendon-specific protein): (embryonic stage 8, RNA in situ); (embryonic stage 7, RNA in situ)
- mad2: (embryonic stage 7, RNA in situ); (embryonic stage 8, RNA in situ)
- mago (mago nashi): (embryonic stage 8, RNA in situ); (embryonic stage 7, RNA in situ)
- Map60: (embryonic stage 7, RNA in situ); (embryonic stage 8, RNA in situ)
- Mes2: (embryonic stage 7, RNA in situ); (embryonic stage 8, RNA in situ)
- MESR3: (embryonic stage 8, RNA in situ); (embryonic stage 7, RNA in situ)
- mira: (embryonic stage 8, RNA in situ); (embryonic stage 7, RNA in situ)
- Mitf: (embryonic stage 7, RNA in situ); (embryonic stage 8, RNA in situ)
- Mkp3: (embryonic stage 8, RNA in situ); (embryonic stage 7, RNA in situ)
- mld: (embryonic stage 8, RNA in situ); (embryonic stage 7, RNA in situ)
- mod(mdg4): (embryonic stage 7, RNA in situ); (embryonic stage 8, RNA in situ)
- mor: (embryonic stage 8, RNA in situ); (embryonic stage 7, RNA in situ)
- msps: (embryonic stage 8, RNA in situ); (embryonic stage 7, RNA in situ)
- MsrA: (embryonic stage 7, RNA in situ); (embryonic stage 8, RNA in situ)
- mthl5: (embryonic stage 8, RNA in situ); (embryonic stage 7, RNA in situ)
- Mvd: (embryonic stage 8, RNA in situ); (embryonic stage 7, RNA in situ)
- ncm: (embryonic stage 7, RNA in situ); (embryonic stage 8, RNA in situ)
- Ndfip: (embryonic stage 8, RNA in situ); (embryonic stage 7, RNA in situ)
- Nek2: (embryonic stage 8, RNA in situ); (embryonic stage 7, RNA in situ)
- Neu2: (embryonic stage 7, RNA in situ); (embryonic stage 8, RNA in situ)
- neur: (embryonic stage 8, RNA in situ); (embryonic stage 7, RNA in situ)
- noc: (embryonic stage 7, RNA in situ); (embryonic stage 8, RNA in situ)
- nod: (embryonic stage 8, RNA in situ); (embryonic stage 7, RNA in situ)
- nrv2: (embryonic stage 7, RNA in situ); (embryonic stage 8, RNA in situ)
- nst: (embryonic stage 8, RNA in situ); (embryonic stage 7, RNA in situ)
- nuf: (embryonic stage 8, RNA in situ); (embryonic stage 7, RNA in situ)
- numb: (embryonic stage 8, RNA in situ); (embryonic stage 7, RNA in situ)
- Nup54: (embryonic stage 8, RNA in situ); (embryonic stage 7, RNA in situ)
- oaf: (embryonic stage 8, RNA in situ); (embryonic stage 7, RNA in situ)
- Obp99a: (embryonic stage 7, RNA in situ); (embryonic stage 8, RNA in situ)
- oc: (embryonic stage 7, RNA in situ); (embryonic stage 8, RNA in situ)
- Ocho (ocho): (embryonic stage 8, RNA in situ); (embryonic stage 7, RNA in situ)
- odd: (embryonic stage 7, RNA in situ); (embryonic stage 8, RNA in situ)
- Optix: (embryonic stage 8, RNA in situ); (embryonic stage 7, RNA in situ)
- Orc2: (embryonic stage 8, RNA in situ); (embryonic stage 7, RNA in situ)
- p115: (embryonic stage 8, RNA in situ); (embryonic stage 7, RNA in situ)
- Pak: (embryonic stage 8, RNA in situ); (embryonic stage 7, RNA in situ)
- path: (embryonic stage 8, RNA in situ); (embryonic stage 7, RNA in situ)
- pcs: (embryonic stage 8, RNA in situ); (embryonic stage 7, RNA in situ)
- Pdcd4: (embryonic stage 8, RNA in situ); (embryonic stage 7, RNA in situ)
- Pdi: (embryonic stage 8, RNA in situ); (embryonic stage 7, RNA in situ)
- Pdk1: (embryonic stage 8, RNA in situ); (embryonic stage 7, RNA in situ)
- pdm2 (POU domain protein 2): (embryonic stage 7, RNA in situ); (embryonic stage 8, RNA in situ)
- Pfrx: (embryonic stage 8, RNA in situ); (embryonic stage 7, RNA in situ)
- phtm: (embryonic stage 8, RNA in situ); (embryonic stage 7, RNA in situ)
- phyl: (embryonic stage 7, RNA in situ); (embryonic stage 8, RNA in situ)
- Pitslre: (embryonic stage 7, RNA in situ); (embryonic stage 8, RNA in situ)
- pnt: (embryonic stage 7, RNA in situ); (embryonic stage 8, RNA in situ)
- pod1: (embryonic stage 7, RNA in situ); (embryonic stage 8, RNA in situ)
- PolD1: (embryonic stage 7, RNA in situ); (embryonic stage 8, RNA in situ)
- Polr1E (RNA polymerase I subunit E): (embryonic stage 8, RNA in situ); (embryonic stage 7, RNA in situ)
- porin: (embryonic stage 7, RNA in situ); (embryonic stage 8, RNA in situ)
- Ppa: (embryonic stage 8, RNA in situ); (embryonic stage 7, RNA in situ)
- prd: (embryonic stage 7, RNA in situ); (embryonic stage 8, RNA in situ)
- pros: (embryonic stage 7, RNA in situ); (embryonic stage 8, RNA in situ)
- Ptr: (embryonic stage 8, RNA in situ); (embryonic stage 7, RNA in situ)
- Pvf3 (PDGF- and VEGF-related factor 3): (embryonic stage 8, RNA in situ); (embryonic stage 7, RNA in situ)
- pxb: (embryonic stage 7, RNA in situ); (embryonic stage 8, RNA in situ)
- pyd: (embryonic stage 8, RNA in situ); (embryonic stage 7, RNA in situ)
- pzg: (embryonic stage 7, RNA in situ); (embryonic stage 8, RNA in situ)
- Rac2: (embryonic stage 7, RNA in situ); (embryonic stage 8, RNA in situ)
- rad50: (embryonic stage 8, RNA in situ); (embryonic stage 7, RNA in situ)
- RalGPS: (embryonic stage 7, RNA in situ); (embryonic stage 8, RNA in situ)
- RanGAP: (embryonic stage 7, RNA in situ); (embryonic stage 8, RNA in situ)
- rau (rau): (embryonic stage 8, RNA in situ); (embryonic stage 7, RNA in situ)
- Rbf: (embryonic stage 8, RNA in situ); (embryonic stage 7, RNA in situ)
- Rbf2: (embryonic stage 8, RNA in situ); (embryonic stage 7, RNA in situ)
- Rcc1: (embryonic stage 7, RNA in situ); (embryonic stage 8, RNA in situ)
- rdx: (embryonic stage 8, RNA in situ); (embryonic stage 7, RNA in situ)
- REG: (embryonic stage 7, RNA in situ); (embryonic stage 8, RNA in situ)
- REPTOR: (embryonic stage 8, RNA in situ); (embryonic stage 7, RNA in situ)
- retn: (embryonic stage 8, RNA in situ); (embryonic stage 7, RNA in situ)
- RhoGAP71E: (embryonic stage 7, RNA in situ); (embryonic stage 8, RNA in situ)
- RhoGEF4 (Rho guanine nucleotide exchange factor 4): (embryonic stage 8, RNA in situ); (embryonic stage 7, RNA in situ)
- RhoU (RhoU): (embryonic stage 7, RNA in situ); (embryonic stage 8, RNA in situ)
- RNaseX25: (embryonic stage 7, RNA in situ); (embryonic stage 8, RNA in situ)
- RnpS1: (embryonic stage 8, RNA in situ); (embryonic stage 7, RNA in situ)
- row: (embryonic stage 7, RNA in situ); (embryonic stage 8, RNA in situ)
- RPA1: (embryonic stage 7, RNA in situ); (embryonic stage 8, RNA in situ)
- rst: (embryonic stage 7, RNA in situ); (embryonic stage 8, RNA in situ)
- rump: (embryonic stage 8, RNA in situ); (embryonic stage 7, RNA in situ)
- run: (embryonic stage 8, RNA in situ); (embryonic stage 7, RNA in situ)
- Rx (Retinal Homeobox): (embryonic stage 7, RNA in situ); (embryonic stage 8, RNA in situ)
- ry: (embryonic stage 8, RNA in situ); (embryonic stage 7, RNA in situ)
- S: (embryonic stage 7, RNA in situ); (embryonic stage 8, RNA in situ)
- sala: (embryonic stage 8, RNA in situ); (embryonic stage 7, RNA in situ)
- salm: (embryonic stage 7, RNA in situ); (embryonic stage 8, RNA in situ)
- scw: (embryonic stage 8, RNA in situ); (embryonic stage 7, RNA in situ)
- Sdc: (embryonic stage 8, RNA in situ); (embryonic stage 7, RNA in situ)
- Sec61beta: (embryonic stage 8, RNA in situ); (embryonic stage 7, RNA in situ)
- Sema5c: (embryonic stage 7, RNA in situ); (embryonic stage 8, RNA in situ)
- Septin2: (embryonic stage 8, RNA in situ); (embryonic stage 7, RNA in situ)
- seq: (embryonic stage 8, RNA in situ); (embryonic stage 7, RNA in situ)
- shg: (embryonic stage 7, RNA in situ); (embryonic stage 8, RNA in situ)
- Shrm (Shroom): (embryonic stage 7, RNA in situ); (embryonic stage 8, RNA in situ)
- sip2: (embryonic stage 8, RNA in situ); (embryonic stage 7, RNA in situ)
- Sirt4: (embryonic stage 8, RNA in situ); (embryonic stage 7, RNA in situ)
- Six4: (embryonic stage 7, RNA in situ); (embryonic stage 8, RNA in situ)
- siz (schizo): (embryonic stage 8, RNA in situ); (embryonic stage 7, RNA in situ)
- skd: (embryonic stage 8, RNA in situ); (embryonic stage 7, RNA in situ)
- sktl: (embryonic stage 7, RNA in situ); (embryonic stage 8, RNA in situ)
- Slbp: (embryonic stage 8, RNA in situ); (embryonic stage 7, RNA in situ)
- slmb: (embryonic stage 8, RNA in situ); (embryonic stage 7, RNA in situ)
- slp1: (embryonic stage 8, RNA in situ); (embryonic stage 7, RNA in situ)
- smal: (embryonic stage 8, RNA in situ); (embryonic stage 7, RNA in situ)
- Smg5: (embryonic stage 8, RNA in situ); (embryonic stage 7, RNA in situ)
- smo: (embryonic stage 7, RNA in situ); (embryonic stage 8, RNA in situ)
- Snr1: (embryonic stage 8, RNA in situ); (embryonic stage 7, RNA in situ)
- so (sine oculis): (embryonic stage 8, RNA in situ); (embryonic stage 7, RNA in situ)
- sob: (embryonic stage 8, RNA in situ); (embryonic stage 7, RNA in situ)
- sog: (embryonic stage 8, RNA in situ); (embryonic stage 6, RNA in situ) PMID:11731450; 3 more
- SoxN: (embryonic stage 8, RNA in situ); (embryonic stage 7, RNA in situ)
- srp: (embryonic stage 7, RNA in situ); (embryonic stage 8, RNA in situ)
- Stat92E: (embryonic stage 7, RNA in situ); (embryonic stage 8, RNA in situ)
- su(Hw): (embryonic stage 8, RNA in situ); (embryonic stage 7, RNA in situ)
- Su(var)3-7: (embryonic stage 7, RNA in situ); (embryonic stage 8, RNA in situ)
- Taf13: (embryonic stage 7, RNA in situ); (embryonic stage 8, RNA in situ)
- tal-1A: (embryonic stage 8, RNA in situ); (embryonic stage 7, RNA in situ)
- tal-2A: (embryonic stage 7, RNA in situ); (embryonic stage 8, RNA in situ)
- tal-3A: (embryonic stage 7, RNA in situ); (embryonic stage 8, RNA in situ)
- tal-AA: (embryonic stage 8, RNA in situ); (embryonic stage 7, RNA in situ)
- tap: (embryonic stage 7, RNA in situ); (embryonic stage 8, RNA in situ)
- tara: (embryonic stage 8, RNA in situ); (embryonic stage 7, RNA in situ)
- term: (embryonic stage 8, RNA in situ); (embryonic stage 7, RNA in situ)
- Tet: (embryonic stage 8, RNA in situ); (embryonic stage 7, RNA in situ)
- TfIIFalpha: (embryonic stage 8, RNA in situ); (embryonic stage 7, RNA in situ)
- Thor: (embryonic stage 7, RNA in situ); (embryonic stage 8, RNA in situ)
- timeout: (embryonic stage 7, RNA in situ); (embryonic stage 8, RNA in situ)
- tipE: (embryonic stage 8, RNA in situ); (embryonic stage 7, RNA in situ)
- tld: (embryonic stage 7, RNA in situ); (embryonic stage 8, RNA in situ)
- tll (tailless): (embryonic stage 7, RNA in situ); (embryonic stage 8, RNA in situ)
- tna: (embryonic stage 8, RNA in situ); (embryonic stage 7, RNA in situ)
- toc: (embryonic stage 7, RNA in situ); (embryonic stage 8, RNA in situ)
- Toll-6: (embryonic stage 7, RNA in situ); (embryonic stage 8, RNA in situ)
- toy: (embryonic stage 7, RNA in situ); (embryonic stage 8, RNA in situ)
- TP53INP: (embryonic stage 8, RNA in situ); (embryonic stage 7, RNA in situ)
- trbl: (embryonic stage 8, RNA in situ); (embryonic stage 7, RNA in situ)
- Tre1: (embryonic stage 7, RNA in situ); (embryonic stage 8, RNA in situ)
- Trim9: (embryonic stage 8, RNA in situ); (embryonic stage 7, RNA in situ)
- Ts: (embryonic stage 7, RNA in situ); (embryonic stage 8, RNA in situ)
- tsl: (embryonic stage 7, RNA in situ); (embryonic stage 8, RNA in situ)
- Ttd14: (embryonic stage 7, RNA in situ); (embryonic stage 8, RNA in situ)
- tup (tailup): (embryonic stage 7, RNA in situ); (embryonic stage 8, RNA in situ)
- ush: (embryonic stage 7, RNA in situ); (embryonic stage 8, RNA in situ)
- vls (valois): (embryonic stage 7, RNA in situ); (embryonic stage 8, RNA in situ)
- vnd: (embryonic stage 7, RNA in situ); (embryonic stage 8, RNA in situ)
- wech: (embryonic stage 8, RNA in situ); (embryonic stage 7, RNA in situ)
- wg: (embryonic stage 7, RNA in situ); (embryonic stage 8, RNA in situ)
- wnd: (embryonic stage 8, RNA in situ); (embryonic stage 7, RNA in situ)
- Wnt4: (embryonic stage 8, RNA in situ); (embryonic stage 7, RNA in situ)
- wntD: (embryonic stage 8, RNA in situ); (embryonic stage 7, RNA in situ)
- x16: (embryonic stage 7, RNA in situ); (embryonic stage 8, RNA in situ)
- XNP: (embryonic stage 7, RNA in situ); (embryonic stage 8, RNA in situ)
- yellow-e3: (embryonic stage 8, RNA in situ); (embryonic stage 7, RNA in situ)
- yin: (embryonic stage 8, RNA in situ); (embryonic stage 7, RNA in situ)
- zen: (embryonic stage 7, RNA in situ); (embryonic stage 8, RNA in situ)
- zfh2: (embryonic stage 7, RNA in situ); (embryonic stage 8, RNA in situ)
- Zw10: (embryonic stage 7, RNA in situ); (embryonic stage 8, RNA in situ)

Structure: central brain anlage
Anlage of the embryonic central brain in the gastrula embryo that will give rise to the central brain primordium.
Identifier: FBbt:00015256
Synonyms: A CenBr
Parent terms: is a developing embryonic structure; is a anlage; part of procephalic neurogenic region; part of gastrula embryo
